Regulator: PPARG (peroxisome proliferator activated receptor gamma)
Species: Homo sapiens
Database: RegNetwork

Targets (1565):
NTN3, AQP5, PIK3CG, SNORD97, EFTUD2, FLJ42351, S100A16, ABCB4, LTAP1, LINC00114, ONECUT2, SLC22A7, NCOR2, DNTTIP2, MIR4692, MIR499A, VSIG10L, MIR615, GABPA, MACROH2A2, MRPS18C, NTN5, MIR936, SERPINA12, CFAP92,
EXOC3L4, PIGB, NR0B1, TET2, PPIH, POU2F1, PHB2, DBP, HTR4, MTMR4, MIR124-3, VPS16, SLC67A1-AS, AP1B1, SLC26A3, C3, TRPC2, LYSMD1, CHTF8, KMT5A, TRHDE-AS1, SSMEM1, MIR4766, PTX4, ZSWIM1,
PGK1, TRIM25, ETV3, MIR379, ABCC2, CPEB3, POLA1, TSHR, RBFOX1, LGALS12, TSPOAP1, CIZ1, TCF12, ZNF469, RPS2, KCNE5, FAR1, DDAH1, STARD13, EAPP, PANK2, ARHGAP30, NHERF1, KRT6C, SNORA72,
CHMP5, APOC3, RPL27, FBXO17, SLCO2B1, AFF1, FOXL2NB, GAREM2, PRKACA, TINAGL1, SCT, CSNK1A1, KCNA5, MAP4K2, MRPS26, CBX5, ZFYVE27, MAP3K11, DND1, SYT6, CACNG8, FHL3, TMEM265, MIR3187, PRICKLE3,
STEAP2, TST, CNTROB, WNT3A, KATNAL1, RARB, ARHGAP11A, ISCA1, MIR129-2, ENSA, ATP1B4, HYAL3, MIR4281, LSP1P5, FAM219A, LLGL1, PHKG2, AHCYL2, NIBAN2, LIPE, SLC20A1, MIR200B, KIAA2013, CDKN1A, PPP1R9B,
CCDC71, RBM14-RBM4, DAPK2, ZCCHC4, PLIN2, NEU1, MIR188, SCO2, MIR4779, NR2F2, NDUFS1, POU6F1, EEF1D, MIR3974, MRPL43, H1-9P, ESR2, GDF15, A1CF, ACOX1, LAMP1, GFRA1, HBA1, SNORA10, MROH7,
BOK-AS1, MOB4, KCNJ11, FZD10, LAT, ADIPOR2, ABCG2, EPHA1-AS1, RETN, SLC7A8, HS3ST2, RNF151, RAP2A, BCL2L2-PABPN1, NCAPD3, SEC24C, KLHL13, ITPRID1, NR0B2, STX18, GJD3, MTFR1L, KCNH7, TSSK6, POLD1,
SMDT1, CKMT1A, MRPL57, TNFRSF4, PCDHB9, MIR711, OR2A42, SNORA15, STT3B, MTCL2, PCAT6, MIR4708, MARK1, MIR200C, FKBP5, SNORD81, SUN2, FUT1, HIPK4, HAGHL, FOXP2, PRAG1, TMEM131L, GATA2, TP53BP1,
POLR2H, AIFM2, RHOC, LHFPL1, SSBP4, SP2, LOC285074, LOC100132078, SPOCK2, CLSPN, DIPK2A, KCTD5, ZNF536, CBFA2T2, CPNE1, VCP, MAPK8, AFF1-AS1, TEN1-CDK3, GALT, ICAM1, DUOXA2, MIR3155A, FAM186A, LMF2,
HSPB7, TTLL13, CPNE5, IL13RA1, PTGS2, H2BP1, CYP4A11, IL6, IRF5, OR6X1, UCP1, SERPINE1, EEFSEC, TMEM105, RXRG, ANGPTL8, RHOQ, MRPL21, SYN2, PSMG3, RETREG1, GP1BB, CSF3R, KLLN, GBX1,
ARHGEF2, TRAPPC14, BTF3P11, SMARCD2, SLC27A4, GNAQ, ESRRA, F3, CELF2, SLC35C1, MIR124-2HG, MAN2B1, GLB1L, ASB16-AS1, CAVIN3, KIF1A, STXBP5-AS1, CAMKMT, PCDH12, LINC00838, UCP2, MIR26B, TUBA4B, SNORD66, KRT6A,
LCAT, MYH1, SEMA6B, SGK2, SLC11A2, ARHGAP18, THAP8, AVPR1B, BICD2, ZSWIM7, PRKD3, CADM1, NSG2, PRR3, ICA1L, JAG1, OLIG3, NDUFB10, OR2A5, RAB37, PDE3A, HES7, PCDHGA10, MIR4423, GPN1,
CORO6, SLC4A7, NCOA4, TNFRSF25, PTBP2, PPP1R12B, FASLG, PCDHGB5, GAS5, EGFR, FGF17, EIF5A, SEC24A, UROC1, SLC12A5, TPSG1, SNORD47, MYCNOS, CLIC1, CAMKK1, SHTN1, IMMT, ARL6IP4, PRKAG3, EMC10,
KRT8P41, GH2, SH3D19, FASTKD1, SYN1, MECOM, RXRB, MIR4529, RARG, PFN1, OR2A1, DEPP1, LOC100129046, MIR5004, PCDHB13, ACOT2, MLN, HNF1A, SEPTIN4, GRAMD2A, SIGIRR, HID1, MANF, DUSP6, HMGA1,
ACP2, SYNCRIP, DEFB103A, KRT222, ASIC1, SPN, PDK2, MIR10B, HAS2-AS1, MYB, MCUR1, SLC4A3, FNDC10, CYP2D6, MYC, PLPPR1, ZNF576, ATP5PD, AGPAT1, RIN1, MIR429, SPACA6, LMO3, ARID1A, COMMD3,
PEG3, TUB, STAP2, TPPP2, PIBF1, OLR1, NOL3, SLC2A4, SLC27A1, BABAM2-AS1, PGAP2, PPIB, MKLN1, NARS2, LSM2, AHCY, XDH, HIRIP3, AKT1S1, LETM2, GREB1, JAG2, HDDC3, LINC00671, ZFR,
DBI, CKM, UST-AS1, FCGRT, HOXD3, IL10, HOXD4, ATP5MC1, SLC35B1, HSPA1L, TRNP1, CD40, RRM1, SWAP70, STAT2, CYP27A1, POU2F3, DPYSL2, GRHL3, SRRM1, ERP44, CCND1, DTD1, RORC, SSTR3,
ELL2, BCAS1, AMOT, LINC01126, SNORD76, INCA1, LDLR, RAB5C, B3GAT3, ALKBH6, IBTK, ARHGEF25, NFKBID, PER1, MIPEP, FAM78A, POLR3GL, ESM1, ACSL3, MIR4734, GABARAP, RANBP9, XKR8, HSD17B2, ASPA,
CCDC172, GADD45G, SFTPC, RPL37, VWA1, CYBA, CD83, MIR301B, PPP2CA, SLC25A11, PRR5L, BMI1, TMEM201, PPP1R1C, IFI35, NFE2L2, CYSRT1, ANGPTL7, LOC643542, SOWAHA, DPH1, OR4D10, PPIL6, SLC6A19, SLC45A4,
NOL7, PML, SZT2, POLK, BCL2L10, PSMB1, MIR142, ADAMTS4, HOXA-AS3, EHMT2, MDM2, MYO15B, NKX1-2, LINC01349, KLK13, RNF152, ACADVL, CIITA, HSPA5, ACAT1, GIP, ADAM28, PPT2-EGFL8, PSIP1, EMC9,
ARSF, STK16, SPHK1, TNFRSF11B, GNAI1, PSMC2, TMEM253, CLDN22, CRYAB, ODF4, FABP1, TRIM40, ARFGAP3, HARS1, CHRNA4, SENCR, MIR1197, MIR202, FKBP9P1, RTCB, APOF, MIR218-1, MAOB, H3C15, CANX,
HOTTIP, GRIA3, IGFN1, RTN4, EPB41L1, CPA2, ODF1, FLJ44635, SNHG10, EIF6, SCUBE3, HTRA2, SNORA77, RNF217-AS1, PARP8, BAD, GYS2, C2CD4D-AS1, TTI2, SLC26A1, CAPN11, COQ10A, LINC00520, PDE4D, KNCN,
PCDHGA6, PHLDA3, FDXACB1, KAT6B, MIR1279, NR2F6, SEC61B, PCDHB17P, GADD45A, WNT16, BCL2L2, HMOX1, KLK5, MIR138-2, NNAT, ETFDH, PITX2, MIR130B, CNOT7, SLC23A2, FAM181A-AS1, PCLO, OR8A1, B9D1, TAGLN2,
CDK17, CAPN3, DCUN1D4, ATP1B1, SLC25A47, PRXL2B, MIR3117, C11orf86, PTCHD1, MIR200A, CLDN24, ASCL1, UGT1A9, LINC01124, MAP2K7, HINT2, NGEF, CSDE1, PTPRJ, MIR4691, NEAT1, FAU, MPPED2, VAMP5, NOL4L,
CXCL12, SCGB1D1, NCOA1, MAP3K14, PCDHA4, MIR141, ADIPOR1, AMPD2, TSKS, GTPBP2, MIR330, NOTUM, LIN28A, RAD9B, NAA80, PDE4DIP, SIRT5, LRP1, LYSMD2, WDFY2, IRF2BPL, CCDC51, MIR210HG, ERO1A, NKX2-2,
DBIL5P, MMP1, SLC6A2, SAPCD1, PPP1R18, MIR92B, FOXB2, TAFA5, CNNM2, TMEM198, NHSL2, ARSA, SLC47A2, PPT2, PPM1N, TCEA2, BECN1, TGIF1, PLXNB1, ZNF436, CHD1L, EXD1, ASAH1, ZNF22-AS1, ITGAL,
WFIKKN1, RPAIN, COL4A2, LOC339862, PPP3CA, HSD3B7, FES, STOML2, FGD5-AS1, MIR22, TXNIP, KMT2D, PLCXD1, CLDN14, DOK1, FNDC1, DOLPP1, MARCHF2, SNAP25, OR56B1, SNORD72, PPIP5K1, MIR205, APOB, ANKRD9,
APOM, KCNJ16, MIR2861, SNORD44, PPARA, GUCY2C, LOC100287042, SREK1, FOXO1, ZNRF3-AS1, RABEP1, SEC14L5, LIPA, EBF4, RRAS, FANCD2, KCNAB3, QSOX2, PXMP4, IL34, MIR3936HG, FABP4, PHF23, EXOSC6, TRDN,
OTX2, C1orf122, MIR5187, DCLRE1A, EXOC8, ORMDL3, SLC25A46, ABHD14B, SLC60A1, IL1RAPL1, VLDLR, SLA, CREB5, VPS26B, SMARCD3, NCOA3, CSF1, PCDHB10, SPCS1, PTGER2, SNORA64, ARIH2, EME1, PCBP1, MIR153-2,
DCTN1, RAB11B-AS1, SCRN2, NFATC2, GEM, LINC01734, SFXN3, ADRB3, IFT43, MIR125A, KAAG1, MIR2277, KRT8, AQP7, ZNF101, OPRM1, PCDHGA9, TAC4, BCKDK, MIR637, TSC2, COL15A1, NPY5R, CLDN2, NTN1,
MIR9-2, NSMF, CNOT2, JUN-DT, GLTPD2, MIRLET7E, HOXC10, TRERF1, DNAJB3P, APOC1, LPL, BRD2, SOCS5, NXPH1, MIR590, ACSL1, TPSB2, C17orf67, METTL2B, ZBTB12, TPI1, MIR3175, RALYL, DLC1, FEZF1-AS1,
MAN1B1-DT, TCAIM, C5, CCL20, EDF1, PLA2G2F, KBTBD6, FUS, HYMAI, OR51B2, SORBS1, POU5F2, SCX, CNOT9, FKBP10, KLF10, PRKCD, ALOX5AP, APOBR, NR1H3, RNU6-67P, SLC4A9, PCK2, HOXC9, NPAS4,
H1-5, FLJ42627, LDB1, ZFP90, RABGAP1L, DNAI1, AOC4P, SLC9A3, BRIX1, MYO18A, USP27X, SOCS7, MIR4254, DNAJA2, C1orf56, ARID3C, EGFL8, SYT1, RANBP17, MIR3940, IRS1, MIR124-1, APOA2, OR52R1, LCNL1,
CNGA3, NIP7, TG, ALDH1A3, PES1, SQSTM1, IMPDH1, ADORA1, TNXB, UPK2, SUMF2, SCARNA13, CLEC11A, KCNJ12, CBFB, SOAT2, GABRR2, GZMM, PPP2R2C, MIR450A1, NAV2, KCTD1, MIRLET7C, SCD, HECTD3,
LIX1L, AJUBA, APOE, DNAJC5, PTEN, ATPAF1, HP, RINL, PCDHB11, GORASP2, APOA5, PTH1R, MIR670, FASN, SNORD60, MAPK1, KCNMA1, BIRC6, GRID2IP, TRIM27, C20orf202, SMIM10L2B, AAR2, SPEN-AS1, FOS,
HAAO, MLH3, G6PC1, ZDHHC19, MIR4513, PPP1R3E, TCTN1, CMTR1, HAGH, RHOD, FBXL8, RNF5P1, UBFD1, GPR158-AS1, GATD3, DICER1-AS1, ADIPOQ, RMND5A, TMEM37, RAB42, LINC00313, OR6S1, NSUN5P1, EDN1, TUFT1,
EMG1, CNTRL, MRLN, DHRS1, OBI1, STC1, NKX6-3, TPCN1, MAP1A, TYSND1, DEF6, ATP5IF1, TRIM65, TRAPPC1, TMT1B, BHLHA15, REEP6, RBKS, GANAB, CABLES2, GSX2, PSME3IP1, PAIP2, ASGR1, BRF1,
MIR411, KRT6B, TRPC5, EVI5, PRKG1, JPH3, PPARG, JMJD7-PLA2G4B, TACR1, ANKRD52, HNRNPUL2-BSCL2, OR8B8, HBE1, CAMK4, CARNS1, MEIOC, C19orf44, GADD45B, MIR4260, ESRRG, TBC1D22A, TMEM120A, SLC25A23, SNORA3A, HSPE1,
RMRP, AGBL4, SLC9A1, MIR210, PTCHD4, SYT4, EIF5, MIR299, LRRC31, SCD5, PPIL3, CREB3L3, RNASE8, WHAMMP3, MNX1, NRAD1, VWA3B, ZNF467, SLC4A2, KLK6, SRCAP, ANKS4B, MED24, PGC, ETV4,
ADAMTS7, FOXO3, MIR532, SKIDA1, PRODH2, STKLD1, BCCIP, LOXL1, MIR4785, BARHL1, KLHL41, LRRN2, NRIP1, BSDC1, SNORD75, CLUH, PCDHB16, KRT79, SPSB4, WBP11, TCF23, SNORD74, AOX2P, SHANK2, TYMP,
HOXB-AS3, MIR4500HG, PCK1, STRA6, MSL2, RAMP2, RBM24, DLGAP1, AKAP5, NEFM, IL25, C2, CASP3, SAT1, NOTCH4, DNAJB8-AS1, CNTN5, PARVA, PRICKLE4, SNORD41, GMPPA, LINC-PINT, PPM1L, MAT2A, MYH2,
WDPCP, DUS2, CNR1, LINS1, ADAM17, FOSL2, PSMD4, HSPA4, ETFB, VGF, DMPK, GK, RNF5, MIR3614, CDK3, FCER1A, MAD2L1BP, TLN1, DOCK11, DBNDD2, CYP26A1, MIR211, VTN, ROBO2, TBR1,
PCDHB3, PPARGC1A, SNORD80, TGFB1I1, CPT1A, NPTN, RARA, PCDHB8, FBRS, HOXD10, LINC01089, LINC02874, ATP5PF, SORL1, TEN1, SLC5A4, MIR542, SOX2-OT, SLC35G6, SCRIB, CAV1, MEOX2, TBC1D8B, TRPV1, HOXB5,
NKAIN2, PCBP2, NFKB2, NDUFB11, AKT1, TMEM169, JMJD7, SMG6, ZNF608, SLF2, HSPE1-MOB4, SNORD8, NSDHL, MIR4756, AGMAT, NELL1, RXRA, MIR4746, NDUFA13, BCAR3, OARD1, CDK11A, AAK1, RPS27, TBX6,
LOC100652768, PMEL, CCNE1, BNIPL, IST1, CPT1B, PCDH1, SEL1L3, SLC5A1, NCOA2, MAFG, MROH7-TTC4, KMT2A, HOXB2, CECR3, MARVELD1, FBXO44, UGT1A10, PRDM12, NPSR1, SYN3, HELZ2, CCND2, ANKRD28, TNXA,
TBC1D24, GNPAT, PGLYRP4, NFE2L3, KAT7, HSDL2, ACACA, DUSP3, LINC01686, TFAP2C, RIPK4, SFTA1P, CAT, PPP1R1B, KCP, MAGI2-AS3, GALNT14, OR6C3, PCNAP1, SNORA78, CDK18, ZNF219, SPEG, ADGRF3, ISM1,
MIR4289, GABRB2, SLC30A10, HSPA1A, GRID1-AS1, PWWP2A, PAX7, ZNF513, PHOSPHO1, PRSS12, HPCAL1, ZBTB8A, RTKN, FAM114A2, SLC25A20, DDOST, GNPTG, USP39, FBXO11, SOD2-OT1, COMMD3-BMI1, FUT2BP, GRAMD4, EDN3, ACSL6,
RBFOX2, LOC100130452, EMC8, LRRC4, ADAMTS15, TLCD2, SIX2, LINC01512, BLK, TSPAN18, HILPDA, PTHLH, MIR380, DRAP1, SOX15, CYB561A3, CPT1C, ACAA1, ERRFI1, CNOT1, TF, NCOA6, CHST8, KIRREL3-AS3, PNKD,
SNORA28, ESR1, NRN1L, MAP3K14-AS1, UBE2L3, PCDH7, TIMM13, LAMB2, NFIX, HNRNPUL2, GCH1, RPRM, P3H1, RBM14, KCNJ3, MAPK11, LIN54, ITIH2, SHH, GBE1, PLIN1, LNP1, CDH24, RASL10B, ABCD3,
CDHR5, BPIFB2, SMARCA1, BRD8, CSK, ETV5, MIR450A2, MIR4284, UTP15, MARCHF1, ADAMTS3, APBB3, LOXHD1, SNTB2, HES1, NHERF4, FRS3, C1QTNF9B, ITIH1, TP53, P3H3, EMC1, BCL2, KANSL1, TMEM127,
KLK10, ECH1, KLHDC3, COPS5, H3C14, SRL, MAGI1, LOC100129175, MIXL1, ELP2, TPBG, SLC5A5, CKS1B, MIR7-1, KPLCE, OBI1-AS1, RPRD1B, FLOT1, MAGI2, GPR101, MIR5193, LINC01116, HOXC5, REN, OR11L1,
C17orf107, AADACP1, BMP1, MIR1469, GNGT1, PDZK1, PROSER3, NDUFS8, APOA1, TMEM52, SERPINA6, BRS3, SLC35G1, CDX1, EML2, SIGLEC15, POLR3G, KLF4, NSL1, NLRX1, SCARNA14, KCNH2, OSGIN1, LRIT2, ITIH3,
SDCBP2, DSTYK, NEK2, KCTD11, ELMO2, WFIKKN2, SNORA5A, DNAI4, SMAD7, DLL3, ACTB, NELL2, TNP1, EBF1, ACSL4, CUTA, KLHL42, ADRA2B, ACSL5, ZNF521, HYAL1, ACOT1, DLG3, MIR4689, CTSA,
LOC338963, NOP16, SNORD79, SCAMP3, HR, PALLD, CNOT12, CLEC16A, PRDM8, EIF2AK1, DHX58, SLC44A1, WDR7, GPT, ADRA1B, SUDS3, COL23A1, ITLN1, GATA3, LGALS4, SPATA3, RIC8B, NCOR1, SRGAP2B, CDC42EP2,
MACF1, HBA2, CEBPE, PLPPR4, DUOX2, PHACTR1, WDR24, FOXO4, MIR1249, DNLZ, CACNB1, CHMP2A, LENG1, THTPA, TBC1D8, ADGRB2, CDK11B, PKP4, RTL9, GPR108, HDAC3, HNRNPDL, CSTPP1, KIF20A, METTL2A,
LMAN1L, LRP4, HSD17B4, SH3BP2, HIKESHI, TSPAN1, SP9, SEMA3B, GCK, MIR323A, MED1, MIR4688, SNHG9, MMP9, RBM38, HGFAC, ATP2A2, GMNN, ZIC1, C3orf18, RXFP2, EML3, MST1P2, CLASP2, TAF2,
EIF4G1, MIR549A, ARL6IP1, SCARB1, LOC100130880, MIR1178, SYTL2, PDHA1, ZPR1, SAP30BP, SNAR-G2, CAMK1D, CALCR, KCNE1, TOMM40, TRPV6, FBXO8, WDR83OS, SLITRK2, NOL4L-DT, MIR758, SSBP3, FEN1, SPAG8, CDK9,
SMCR5, GS1-24F4.2, MTOR-AS1, AP1G2, CFLAR, ASPH, CRACR2A, PHYH, MIR548G, SNORD77, HOXC11, AGAP2, OXTR, MPC1, UBALD1, CNTFR-AS1, BOC, MIR30A, CEBPB, DYRK4, MOCS2, SLC25A5-AS1, MIR4745, FGF1, AGAP2-AS1,
ECE1, CNTFR, NEDD9, MIR99B, KDM6B, COPS4, MIR4658, NHLH1, SPPL2A, VEGFA, PHF5A, TJAP1, BCL2L1, CCNI, ZNF654, CCDC163, RPL27A, RNF14, SHFL, RASGRF1, SMG1P5, RGS1, TBX21, TXNDC5, SMAD3,
CYP19A1, MIR1180, MEX3A, MBL2, FCER2, TRARG1, SMAD4, CERT1, LRP6, HAUS7, NR2E1, SLC24A1, RORA, OSCP1, IDH1-AS1, KIN, CD36, CEBPA, SMIM1, OTULIN, GPX1, TTC41P, ARHGAP31, MIR3960, MIR5010,
ROM1, ANGPTL4, SNORD78, SRM, KBTBD4, LINC00260, CSH1, SNORA5C, APC, MIR3615, LRRC73, MAD2L2, SLC39A7, EGLN2, SLC16A5, MGST2, LOC100132215, GJB1, MACROH2A1, MANBAL, ABI3BP, ZFYVE19, GSN, SCAP, MIR450B,
SLC32A1, RANBP1, MYO15A, MIR4252, ZNF142, PCAT4, YPEL3, TMBIM6, ECEL1P2, OR10A4, PLAGL1, SNX18, MIR329-1, AHSG, CSAD, C15orf61, UPRT, DEDD, PELO, EGFLAM, AIMP2, CCDC149, AGER, MIR4450, PAQR4,
GK2, TMEM53, MIR4437, FOXN3-AS2, APOC1P1, CDH20, NR1D1, RNF31, ITGA1, CIMAP2, TMEM102, EPHA4, TTC9C, ARHGEF4, AP3B2
